Wernicke encephalopathy
Rattus norvegicus, Rat Genome Database disease ontology annotations

A brain disease that is characterized by the presence of neurological symptoms of ophthalmoplegia, ataxia, and confusion caused by biochemical lesions of the central nervous system after exhaustion of B-vitamin reserves, in particular thiamine (vitamin B1).

Identifier: DOID:2384
Synonyms: Cerebral Beriberi; Encephalopathy, Wernickes; Gayet Wernicke Encephalopathy; Wernicke's Disease; Wernicke's Encephalopathy; Wernicke's Superior Hemorrhagic Polioencephalitis
Parent terms: is a thiamine deficiency disease; is a Alcohol-Related Disorders; is a Metabolic Brain Diseases
Evidence codes: IEP expression pattern; IMP mutant phenotype; ISO sequence orthology

Genes annotated directly (3):
- Tkt (transketolase): ISO from CTD PMID:3762968
- Fos (Fos proto-oncogene, AP-1 transcription factor subunit): treatment, IEP PMID:8229066
- Ptgs2 (prostaglandin-endoperoxide synthase 2): IMP PMID:18481165
